Organism: Homo sapiens
Source: Enrichr library DepMap CRISPR GeneDependency CellLines 2023
Set type: genes whose CRISPR knockout reduces the fitness of a cancer cell line
Resource: https://depmap.org/

Genes (371):
ZNF273, PCNP, UXS1, PXN, APEX2, VEZT, STIP1, AMY2A, MRPS18B, POLR1G, GOLGA8M, ZNF91, PRKRIP1, NUTM2A, MYBL2, CAND1, SYNCRIP, OR4C46, MRPS2, MRPL50, RNASEH2C, CXXC1, BAZ1B, RNF40, SETD2,
INTS14, GGTLC1, DEPDC1, PRRC2A, EARS2, TEN1, HUS1, TWNK, UBE2V1, ZNHIT1, RNASEH2A, RPRD1B, ARID2, GET4, GADD45GIP1, NOSIP, DDX1, TEFM, EAF1, OR9A2, COG2, CCDC144A, CEP57, UBA6, PPCS,
LCMT1, ALG10B, JAK1, RGP1, FANCM, C18ORF21, SLC39A10, PALB2, C1QBP, GFM1, SHLD2, SLC31A1, DPY30, LLPH, POTEH, SFR1, PIK3R4, SCG5, KAT2A, DOLK, NAA35, METTL15, EIF5AL1, SVBP, PNKP,
RSPH9, LARS2, NR2C2AP, NSMCE1, NDUFA13, MRPL12, UNC50, IL6ST, MRPL51, GET1, TIMM8A, OR5K3, HSP90AA1, WAC, MRPS27, TUBB4B, CTC1, CEP97, E2F1, MKRN1, ATXN10, MRPL23, MAEA, TRMT10C, CIP2A,
VPS52, LAGE3, ADAT3, MRPL58, SUZ12, ANKRD49, ZNF468, FLII, VEZF1, HNRNPA1, PTP4A1, IMPDH2, DPY19L2, GOLGA8R, PARS2, NCKAP1, CA5A, KRTAP17-1, LTB4R2, MRPS6, TOR2A, BRPF1, CTAGE9, RMI2, RARS2,
COG4, TADA3, KATNB1, IMMT, COG7, TRMT61A, FAM25A, RIPK3, KAT6A, RAB6A, GPATCH1, STAG2, PTTG1, MRE11, CCDC137, FAHD2A, COA5, SLX9, AQP7, DPH2, TMSB10, ESCO2, USP1, SSBP3, CUL2,
FOXO3, INTS13, PRORP, PSMG1, GPAT2, MPHOSPH6, CNOT2, TROAP, AIFM1, EIF5B, DICER1, TKT, SNRNP48, DRAP1, BRAT1, MTHFD1, PABIR1, ABHD17A, RAD51B, SLC2A1, CEP43, SPICE1, HEXIM1, PIGH, PEX1,
OR1E2, YEATS2, HSF1, C9orf78, UBR5, TNNT2, GJA3, WARS2, GZMH, INTS15, CHD8, ATP5MC2, TAFAZZIN, ASH2L, CWC25, MRPL16, ATP5MG, PFAS, BCS1L, MRPS15, ATIC, WDR26, AARS2, SMS, SINHCAF,
MRPS9, NDE1, DPH1, PCM1, RTRAF, ARHGAP11A, FRG2C, HMGN1, COX6B1, GOLGA6L6, ADAT2, ARMC5, POLQ, PTCD1, WDR48, BRCA2, RAB35, PUM1, BLTP2, XRCC2, CMC1, CACNB3, LENG8, VPS4A, UTP14A,
YME1L1, TSEN34, AURKAIP1, FKBPL, SPATA31A7, CIAO2A, DHX30, DDN, SLC20A1, SLC25A38, XRCC4, RPIA, IGLON5, SDC1, RANBP1, TENT4B, NME6, WDR73, CFAP410, HSP90AB1, CACYBP, UAP1, LENG1, COASY, RMND5A,
MDC1, POLR3D, CYB5B, NACA2, TLN1, STX4, TAF1D, ZNF593, ZCCHC7, POLR2M, ICE2, COX6C, BARD1, TOX4, THOC6, FPGS, PARP1, C1D, HSD17B10, UFC1, POM121, KRABD5, IDH3A, MRPL28, COXFA4,
SLC4A7, AHCYL1, MRPS25, DNLZ, FZR1, PDCL3, MEAF6, THRAP3, KRAS, HNRNPA1L2, HK2, CDC25B, ORC3, GALP, PRDM10, ZNF236, MIMS1, TSC22D2, NSMCE2, MRPL18, JMJD6, MTX2, LIG1, TNPO1, KMT2A,
NARS2, MCMBP, MRPL20, NFYA, PRUNE1, TRMT6, REV3L, CNN2, ENO1, MRPS17, UBA5, RBM12, WDR44, DDA1, UFL1, METTL17, CCDC12, KDSR, WWTR1, TSLIG3B, CAMLG, GPI, UBB, BTAF1, SPAG5,
PLA2G12A, LRRC37A2, TMX2, ARHGAP29, NAA30, EMC4, ZC3H13, CAD, TAF13, CEP152, CXCL1, ZNF730, BRD7, RNF168, QRSL1, MT2A, TIPARP, UMPS, FARS2, MED7, ANAPC13, MRPL3, TPRKB, CNOT7, SSBP1,
PIK3CA, NASP, SNRPA, ZFAND5, SHLD1, SCYL1, SLC7A5, KIFC1, VCPIP1, UFM1, DHODH, LCE1B, OTUD5, DHX35, PNISR, NAA38, NKX2-1, FOXA1, RPL41, UBE2H, COG5

Gene list: NCI-H2009
